stapedial artery
Mus musculus, Alliance of Genome Resources curated wild-type expression

Identifier: EMAPA:17313
Parent terms: is a artery
Aspect: anatomical structure

Genes expressed here (1):
- Pecam1 (platelet/endothelial cell adhesion molecule 1): (TS20, RNA in situ) PMID:32319178; (TS19, RNA in situ) PMID:32319178; 1 more
